# macrophage colony-stimulating factor signaling pathway

Organism: Sus scrofa
Source: Gene Ontology annotations
Aspect: biological process
Evidence codes: IEA electronic annotation

The series of molecular signals initiated by the binding of the cytokine macrophage colony-stimulating factor (M-CSF) to its receptor on the surface of a target cell, and ending with the regulation of a downstream cellular process, e.g. transcription.

Genes annotated directly (2):
- CSF1 (colony stimulating factor 1): involved in, IEA
- CSF1R (colony stimulating factor 1 receptor): involved in, IEA

Identifier: GO:0038145
Synonyms: M-CSF signaling pathway; macrophage colony-stimulating factor signalling pathway
Parent terms: is a cytokine-mediated signaling pathway; part of cellular response to macrophage colony-stimulating factor stimulus
